Organism: Rattus norvegicus
Source: miRDB v6.0
Method: targets predicted by MirTarget, scored from 50 to 100; a score above 80 is most likely real

Predicted targets, score 80 to 90 (38):
- Alkbh8 (alkB homolog 8, tRNA methyltransferase)
- Bcl6 (BCL6, transcription repressor)
- Ccni (cyclin I)
- Cdc14a (cell division cycle 14A)
- Cdk19 (cyclin-dependent kinase 19)
- Cldn16 (claudin 16)
- Cldn23 (claudin 23)
- Daam1 (dishevelled associated activator of morphogenesis 1)
- Dcaf10 (DDB1 and CUL4 associated factor 10)
- Fmc1 (formation of mitochondrial complex V assembly factor 1)
- Gfer (growth factor, augmenter of liver regeneration)
- Hmcn1 (hemicentin 1)
- Lilrb2 (leukocyte immunoglobulin like receptor B2)
- Lrrtm2 (leucine rich repeat transmembrane neuronal 2)
- Mapk6 (mitogen-activated protein kinase 6)
- Marcks (myristoylated alanine rich protein kinase C substrate)
- Mbnl3 (muscleblind-like splicing regulator 3)
- Mccc2 (methylcrotonyl-CoA carboxylase subunit 2)
- Ntng1 (netrin G1)
- Nyap1 (neuronal tyrosine-phosphorylated phosphoinositide-3-kinase adaptor 1)
- Ogt (O-linked N-acetylglucosamine (GlcNAc) transferase)
- Pigl (phosphatidylinositol glycan anchor biosynthesis, class L)
- Pkd2 (polycystin 2, transient receptor potential cation channel)
- Polr3g (RNA polymerase III subunit G)
- Ppp4r2 (protein phosphatase 4, regulatory subunit 2)
- Ppt1 (palmitoyl-protein thioesterase 1)
- Qtrt2 (queuine tRNA-ribosyltransferase accessory subunit 2)
- Rab11a (RAB11a, member RAS oncogene family)
- Rdx (radixin)
- Snap25 (synaptosome associated protein 25)
- Spats2 (spermatogenesis associated, serine-rich 2)
- Tmem60 (transmembrane protein 60)
- Tmx4 (thioredoxin-related transmembrane protein 4)
- Tnfaip1 (TNF alpha induced protein 1)
- Tnfrsf10b (TNF receptor superfamily member 10b)
- Tpm1 (tropomyosin 1)
- Usp15 (ubiquitin specific peptidase 15)
- Usp31 (ubiquitin specific peptidase 31)

Predicted targets, score 90 to 100 (22):
- Agpat1 (1-acylglycerol-3-phosphate O-acyltransferase 1)
- Amd1 (adenosylmethionine decarboxylase 1)
- Brd8 (bromodomain containing 8)
- Dhx58 (DEXH-box helicase 58)
- Eeig2 (EEIG family member 2)
- Fam3a (FAM3 metabolism regulating signaling molecule A)
- Hgf (hepatocyte growth factor)
- Ints2 (integrator complex subunit 2)
- Lrp4 (LDL receptor related protein 4)
- Lysmd2 (LysM domain containing 2)
- Matr3 (matrin 3)
- Nr2f1 (nuclear receptor subfamily 2, group F, member 1)
- Pdzd8 (PDZ domain containing 8)
- Plekha3 (pleckstrin homology domain containing A3)
- Prps2 (phosphoribosyl pyrophosphate synthetase 2)
- Rcor1 (REST corepressor 1)
- Robo2 (roundabout guidance receptor 2)
- Slc35f5 (solute carrier family 35, member F5)
- Tada1 (transcriptional adaptor 1)
- Thrap3 (thyroid hormone receptor associated protein 3)
- Usp25 (ubiquitin specific peptidase 25)
- Zbtb6 (zinc finger and BTB domain containing 6)

microRNA: rno-miR-547-5p
